Organism: Gallus gallus
Source: Gene Ontology annotations
Aspect: molecular function
Evidence codes: IEA electronic annotation

Genes annotated directly (1):
- KDM4A (lysine demethylase 4A): enables, IEA

GO term: histone H3K36me2/H3K36me3 demethylase activity
Catalysis of the removal of a methyl group from a tri- or a dimethyl-lysine residue at position 36 of the histone H3 protein. This is a dioxygenase reaction that is dependent on Fe(II) and 2-oxoglutarate.
Identifier: GO:0140681
Synonyms: histone H3-tri/dimethyl-lysine-36 demethylase activity
Parent terms: is a histone H3K36 demethylase activity
